Organism: Homo sapiens
Source: Harmonizome dataset PFOCR Pathway Figure Associations 2023
Set type: pathway

Genes (17):
- CD14 (CD14 molecule)
- IRAK1 (interleukin 1 receptor associated kinase 1)
- IRAK4 (interleukin 1 receptor associated kinase 4)
- IRF3 (interferon regulatory factor 3)
- MYD88 (MYD88 innate immune signal transduction adaptor)
- TAB1 (TGF-beta activated kinase 1 (MAP3K7) binding protein 1)
- TAB2 (TGF-beta activated kinase 1 (MAP3K7) binding protein 2)
- TBK1 (TANK binding kinase 1)
- TIRAP (TIR domain containing adaptor protein)
- TLR1 (toll like receptor 1)
- TLR2 (toll like receptor 2)
- TLR3 (toll like receptor 3)
- TLR4 (toll like receptor 4)
- TLR5 (toll like receptor 5)
- TLR6 (toll like receptor 6)
- TLR9 (toll like receptor 9)
- TRAF6 (TNF receptor associated factor 6)

Gene set: PMC2713330__F1
Innate Immunity in the Lungs (Pathway Figure Optical Character Recognition, )
Study: PMC2713330
Link: https://pfocr.wikipathways.org/figures/PMC2713330__F1.html
